Organism: Xenopus laevis
Source: Gene Ontology annotations
Aspect: biological process
Evidence codes: IEA electronic annotation

Genes annotated directly: acts upstream of or within, IEA (4):
fchsd2.L, fchsd1.S, evl.L, evl.S

Further genes annotated to more specific terms (13):
- spast.L (spastin L homeolog)
- spast.S (spastin S homeolog)
- drg1.L (developmentally regulated GTP binding protein 1 L homeolog)
- arhgef10.L (Rho guanine nucleotide exchange factor 10 L homeolog)
- nck2.L (NCK adaptor protein 2 L homeolog)
- nck1.L (NCK adaptor protein 1 L homeolog)
- lpar1.S (lysophosphatidic acid receptor 1 S homeolog)
- nck2.S (NCK adaptor protein 2 S homeolog)
- arhgef10l.L (Rho guanine nucleotide exchange factor 10 like L homeolog)
- lpar1.L (lysophosphatidic acid receptor 1 L homeolog)
- arhgef10.S (Rho guanine nucleotide exchange factor 10 S homeolog)
- limch1.L (LIM and calponin homology domains 1 L homeolog)
- nck1.S (NCK adaptor protein 1 S homeolog)

GO term: positive regulation of supramolecular fiber organization
Any process that activates or increases the frequency, rate or extent of supramolecular fiber organization.
Identifier: GO:1902905
Parent terms: is a positive regulation of cellular component organization; is a regulation of supramolecular fiber organization
Regulates: positively regulates supramolecular fiber organization
Child terms with annotated genes: positive regulation of actin filament polymerization (4); positive regulation of microtubule polymerization (1); positive regulation of microtubule depolymerization (2); positive regulation of actin filament bundle assembly (6)
